Organism: Homo sapiens
Source: GenCC gene-disease validity submissions

Genes (1):
- DDX3X (DEAD-box helicase 3 X-linked): supportive (autosomal recessive, Orphanet) PMID:26235985 PMID:28371085

Disease: Toriello-Carey syndrome
Identifier: MONDO:0009021
